ATG2B
Homo sapiens, Enrichr library BioPlex 2017

Set type: proteins that physically interact with the named protein or belong to its complex
Resource: http://bioplex.hms.harvard.edu/

Genes (17):
DOCK5, NPAS1, LHX6, C6orf141, SALL2, TALDO1, MLF1, ARHGAP36, SKP2, BRINP3, AP1G2, DEF8, TKT, SNX21, WDR45, SLAMF1, HDAC11
